Organism: Homo sapiens
Source: Gene Ontology annotations
Aspect: biological process
Evidence codes: IDA direct assay

Genes annotated directly (2):
- IL1B (interleukin 1 beta): involved in, IDA PMID:15899045
- LEP (leptin): involved in, IDA PMID:15899045

Further genes annotated to more specific terms (5):
- GLA (galactosidase alpha)
- INS (insulin)
- ESR1 (estrogen receptor 1)
- NOSIP
- GCH1 (GTP cyclohydrolase 1)

GO term: regulation of nitric-oxide synthase activity
Any process that modulates the activity of the enzyme nitric-oxide synthase.
Identifier: GO:0050999
Synonyms: nitric-oxide synthase regulator; NOS regulator; regulation of NOS activity
Parent terms: is a regulation of oxidoreductase activity
Child terms with annotated genes: positive regulation of nitric-oxide synthase activity (3); negative regulation of nitric-oxide synthase activity (2)
